Organism: Homo sapiens
Source: DisGeNET, all sources
Class: Pathologic Function

Score 0.3 or more (4):
IGF2 PRSS8 TNF SPINT2

Score below 0.1, mostly text-mined (2):
IGF1, GCM1

Disease: Placenta Disorders
UMLS: C0032045
